GO term: spermatid nucleus differentiation
Species: Mus musculus
Database: Gene Ontology annotations
Description: The specialization of the spermatid nucleus during the development of a spermatid into a mature male gamete competent for fertilization.
Identifier: GO:0007289
Synonyms: spermatid nuclear differentiation
Parent terms: is a nucleus organization; part of spermatid development
Child terms with annotated genes: spermatid nucleus elongation (6); sperm DNA condensation (51)
Aspect: biological process
Evidence codes: IBA biological aspect of ancestor; IGI genetic interaction; IMP mutant phenotype

Genes annotated directly (12):
- Agfg1 (ArfGAP with FG repeats 1): acts upstream of or within, IMP (occurs in spermatid) PMID:16765935 | involved in, IBA
- Agfg2 (ArfGAP with FG repeats 2): involved in, IBA
- Ccdc188 (coiled-coil domain containing 188): acts upstream of or within, IMP PMID:39292630
- Gopc (golgi associated PDZ and coiled-coil motif containing): acts upstream of or within, IMP (occurs in spermatid) PMID:16765935
- Hmgb2 (high mobility group box 2): acts upstream of or within, IMP (occurs in spermatid) PMID:16765935
- Nectin2 (nectin cell adhesion molecule 2): acts upstream of or within, IMP (occurs in sperm) PMID:10733589
- Pygo1 (pygopus 1): acts upstream of or within, IGI with Pygo2 PMID:23637336 | involved in, IBA
- Pygo2 (pygopus 2): acts upstream of or within, IGI with Pygo1 PMID:23637336
- Slc72a1 (solute carrier family 71 member 1): acts upstream of or within, IMP PMID:27107036
- Tbpl1 (TATA box binding protein-like 1): acts upstream of or within, IMP (occurs in spermatid) PMID:16765935
- Tmf1 (TATA element modulatory factor 1): acts upstream of or within, IMP PMID:20691678
- Tsga8 (testis specific gene A8): acts upstream of or within, IMP PMID:33766931

Further genes annotated to more specific terms (55):
- Gm20820 (predicted gene, 20820)
- Dmrtc2 (doublesex and mab-3 related transcription factor like family C2)
- Tnp2 (transition protein 2)
- H2bc1 (H2B clustered histone 1)
- Gm14525 (predicted gene 14525)
- 1700013H16Rik (RIKEN cDNA 1700013H16 gene)
- Piwil1 (piwi-like RNA-mediated gene silencing 1)
- Slx (Sycp3 like X-linked)
- H1f7 (H1.7 linker histone)
- Gm21858 (predicted gene, 21858)
- Fshr (follicle stimulating hormone receptor)
- Sycp1 (synaptonemal complex protein 1)
- Gm5935 (predicted gene 5935)
- Gm1993 (predicted gene 1993)
- Gm29866 (predicted gene, 29866)
- Rnf8 (ring finger protein 8)
- Chd5 (chromodomain helicase DNA binding protein 5)
- Prm1 (protamine 1)
- Gm5168 (predicted gene 5168)
- Gm29554 (predicted gene 29554)
- Gm28102 (predicted gene 28102)
- Sycp3 (synaptonemal complex protein 3)
- Gm6121 (predicted gene 6121)
- Gm21996 (predicted gene 21996)
- Gm28961 (predicted gene 28961)
- Gm5934 (predicted gene 5934)
- Gm20824 (predicted gene, 20824)
- Gm10488 (predicted gene 10488)
- Psme4 (proteasome (prosome, macropain) activator subunit 4)
- Gm21294 (predicted gene, 21294)
- Gm21095 (predicted gene, 21095)
- Gm20911 (predicted gene, 20911)
- Epc1 (enhancer of polycomb homolog 1)
- Xlr (X-linked lymphocyte-regulated)
- Cfap61 (cilia and flagella associated protein 61)
- Brdt (bromodomain, testis-specific)
- Kat5 (K(lysine) acetyltransferase 5)
- Tnp1 (transition protein 1)
- Gm2030 (predicted gene 2030)
- Gm28919 (predicted gene 28919)
- Ift88 (intraflagellar transport 88)
- H2al2a (H2A histone family member L2A)
- Gm29276 (predicted gene 29276)
- Gm21117 (predicted gene, 21117)
- Gm2012 (predicted gene 2012)
- Selenof (selenoprotein F)
- Gm5169 (predicted gene 5169)
- Tssk6 (testis-specific serine kinase 6)
- Gm28510 (predicted gene 28510)
- Ccer1 (coiled-coil glutamate-rich protein 1)
- 3830403N18Rik (RIKEN cDNA 3830403N18 gene)
- Kdm3a (lysine (K)-specific demethylase 3A)
- Gm20890 (predicted gene, 20890)
- Gm773 (predicted gene 773)
- Gm4297 (predicted gene 4297)
